Organism: Homo sapiens
Source: Probes & Drugs

Targets (4):
- CASP8 (caspase 8): biochemical pActivity 5.2
- CASP1 (caspase 1): biochemical pActivity 5.38
- CASP3 (caspase 3): biochemical pActivity 7.03
- CASP7 (caspase 7): biochemical pActivity 5.64

Compound: PD082098
